# Acute myocarditis

Organism: Homo sapiens
Source: DisGeNET, all sources
Class: Disease or Syndrome

Score below 0.1, mostly text-mined (33):
TNF, CD80, CD40, CRP, CX3CR1, DMD, IL4, IL6, IL10, IL17A, LGALS3, LGALS9, MT-CO2, PRKAA1, PRKAA2, PRKAB1, PTGS2, CCL2, SPN, SPP1, SULT1E1, TLR3, UQCRFS1, VEGFA, VIP,
RIPK1, RALBP1, RIPK3, MPRIP, SMUG1, BTBD8, MIR155, MTCO2P12

UMLS: C0155686
